Organism: Mus musculus
Source: Mouse Genome Informatics, Mammalian Phenotype annotations of single-gene genotypes

Genes whose perturbation gives this phenotype (3):
- Betalinc1: Betalinc1<tm1Suss>/Betalinc1<tm1Suss> PMID:26944677
- Glis3 (GLIS family zinc finger 3): Glis3<tm1.2Chan>/Glis3<tm1.2Chan> PMID:21786021
- Insm1 (insulinoma-associated 1): Insm1<tm1Cbm>/Insm1<tm1Cbm> PMID:16951258

Phenotype: decreased pancreatic epsilon cell number
reduction in the number of the endocrine cells found in the Islets of Langerhans that produce the hormone ghrelin
Identifier: MP:0009191
Parent terms: is a abnormal pancreatic epsilon cell number
